Organism: Saccharomyces cerevisiae
Source: YeastEnrichr library PPI Hubs BioGRID 2018
Set type: interaction partners of the named gene

Genes (111):
RPL17A, RPL2B, NMD3, RPL27A, NSA2, RPC82, NOG1, RPL28, NOP7, MMS22, RPL16B, BMS1, NOP13, SSB2, SSF1, RPL4B, PAT1, BRE5, RPL24B, DHH1, RPL14B, SPC1, RLP7, TEF1, KAP104,
RPL12A, SDA1, YTM1, NOC4, TOM1, LOC1, BRX1, RRP36, RPS2, MAK11, LSG1, RRP17, RPL14A, RPL22B, BUD20, PRP43, NUG1, RPL10, RPL20B, SPT5, RPS10A, ALB1, MAK21, IPI3, RPL6B,
RPS10B, HTA2, NOC2, RIX1, NPL3, RLP24, RPF2, HRK1, MEX67, RPL15B, UBP3, RPL8B, RLI1, CIC1, ARX1, RSA4, NOP58, GIS2, NOG2, RPL20A, TMA22, SAM50, RPL1A, RPL2A, NSA1,
RPL22A, NOP2, UBC, HAS1, REA1, VAM6, RPL5, ERB1, RPP0, NOP15, ULP2, RPL6A, MPT5, URB1, RPL15A, RPL18A, RPL4A, TIF6, RPL8A, RRP7, RPL16A, NAB2, SPB4, CRM1, PUF3,
RRP5, RPL24A, RPL3, ECM1, RPL12B, NOC3, RPL18B, RPS13, DBP10, ESP1, MAM33

Gene set: MRT4
